Gene set: PMC6547541-13059 2019 1713 MOESM2 ESM.xlsx-PageRank DN-Unnamed 71
Species: Homo sapiens
Database: Enrichr library Rummagene signatures
Study: PMC6547541
Set type: gene sets mined from supplementary tables of open-access papers
Resource: https://rummagene.com/

Labelled down (44):
- RNF41 (ring finger protein 41)
- ZNF664 (zinc finger protein 664)
- TADA3 (transcriptional adaptor 3)
- ELP1 (elongator acetyltransferase complex subunit 1)
- POLDIP3 (DNA polymerase delta interacting protein 3)
- SUB1 (SUB1 regulator of transcription)
- MED1 (mediator complex subunit 1)
- MED25 (mediator complex subunit 25)
- SMARCD3 (SWI/SNF related BAF chromatin remodeling complex subunit D3)
- SMAD1 (SMAD family member 1)
- RBPJ (recombination signal binding protein for immunoglobulin kappa J region)
- RUVBL2 (RuvB like AAA ATPase 2)
- PRKD2 (protein kinase D2)
- SATB1 (SATB homeobox 1)
- TRIB2 (tribbles pseudokinase 2)
- TICAM1 (TIR domain containing adaptor molecule 1)
- PRKDC (protein kinase, DNA-activated, catalytic subunit)
- SIX3 (SIX homeobox 3)
- STRAP (serine/threonine kinase receptor associated protein)
- PTPN22 (protein tyrosine phosphatase non-receptor type 22)
- TOB2 (transducer of ERBB2, 2)
- S1PR1 (sphingosine-1-phosphate receptor 1)
- ZNF598 (zinc finger protein 598, E3 ubiquitin ligase)
- ITGA6 (integrin subunit alpha 6)
- SIRT7 (sirtuin 7)
- NPNT (nephronectin)
- NFYC (nuclear transcription factor Y subunit gamma)
- SLC9A1 (solute carrier family 9 member A1)
- THRAP3 (thyroid hormone receptor associated protein 3)
- PATZ1 (POZ/BTB and AT hook containing zinc finger 1)
- NSD3 (nuclear receptor binding SET domain protein 3)
- SIRT6 (sirtuin 6)
- JUN (Jun proto-oncogene, AP-1 transcription factor subunit)
- VTN (vitronectin)
- SFPQ (splicing factor proline and glutamine rich)
- SRPK1 (SRSF protein kinase 1)
- RB1CC1 (RB1 inducible coiled-coil 1)
- RAB27A (RAB27A, member RAS oncogene family)
- PINK1 (PTEN induced kinase 1)
- USP21 (ubiquitin specific peptidase 21)
- POLR2H (RNA polymerase II, I and III subunit H)
- ZFHX3 (zinc finger homeobox 3)
- TNFRSF1B (TNF receptor superfamily member 1B)
- SPRED2 (sprouty related EVH1 domain containing 2)
